Organism: Homo sapiens
Source: Gene Ontology annotations
Aspect: molecular function
Evidence codes: IEA electronic annotation

Genes annotated directly: enables, IEA (5):
- AR (androgen receptor)
- NFKBIZ (NFKB inhibitor zeta)
- POU2AF1 (POU class 2 homeobox associating factor 1)
- POU2AF2 (POU class 2 homeobox associating factor 2)
- POU2AF3 (POU class 2 homeobox associating factor 3)

GO term: POU domain binding
Binding to a POU domain of a protein. The POU domain is a bipartite DNA binding domain composed of two subunits separated by a non-conserved region of 15-55 amino acids; it is found in several eukaryotic transcription factors.
Identifier: GO:0070974
Parent terms: is a protein domain specific binding
